Organism: Homo sapiens
Source: DGIdb

Targets (5):
- PDGFRB (platelet derived growth factor receptor beta): inhibitor; ChEMBL, MyCancerGenome, TTD
- FLT4 (fms related receptor tyrosine kinase 4): inhibitor; ChEMBL, MyCancerGenome
- KDR (kinase insert domain receptor): inhibitor; ChEMBL, MyCancerGenome, TTD
- PDGFRA (platelet derived growth factor receptor alpha): inhibitor; ChEMBL, MyCancerGenome
- FLT1 (fms related receptor tyrosine kinase 1): inhibitor; ChEMBL, MyCancerGenome, TTD

Compound: X-82
